Organism: Homo sapiens
Source: ChEA3 tissue library, fibroblast
Content: genes co-expressed with the factor in samples of this tissue

Co-expressed genes (300):
SLC25A48, ALG14, LMO3, SFI1, KB-1980E6.2, CTD-2062F14.2, GCM1, CDKL1, ZNF688, ZNF66, DOK2, NIFKP4, AFMID, MSX1, HNF1B, CD3G, PPIL6, ZNF285, LGI1, GPLD1, RHD, RPS3AP46, DPP6, CELF5, PPIAL4G,
RP11-350G24.2, SLC26A4, DLX6, LYPD4, RP11-628J14.1, FAM110D, AMER3, POU2F3, CICP27, EMX2, OPRK1, FUT2, EYA1, RP1-34L19.1, FOXB1, GPR35, PEAK3, NOVA1, ZNF320, HIF3A, CCDC170, CFAP157, AC002429.5, ATP8A2, MIR9-1HG,
AC074141.3, TIPE1, AC008686.1, MPZL3, MTHFD2P1, MYH7B, CELF4, RND1, CCNDBP1, ADRB1, GDPGP1, PSD4, C6orf132, TNIP3, HTATSF1P1, RP11-503N18.5, MS4A10, ZNF414, LILRA5, HOOK2, EMCN, AC083899.1, LRRC4C, RP5-928E24.4, STK31,
IL5RA, MDGA2, USF1, AC004386.4, CNR2, ASGR1, RIPPLY3, FGF12, PPIE, PAX6, SLC29A4, SCLY, SCUBE1, HINT3, CRB1, PCDHB1, SYT12, DAW1, LIPH, ZSWIM1, MS4A2, TCEANC, TRIM72, ZNF578, CACNA1E,
MARVELD3, ZNF333, AC091493.1, GJD2, SLC15A1, XKR4, ABC7-42418200C9.1, SUZ12P1, CACNA1A, TBR1, SCYL3, RP1-296G17.3, BPNT1, USP27X, TRMT9B, TLCD2, RND2, ZNF268, C16orf54, ADAMTS18, GRIA4, ITGAX, PCDHGB6, FBXO48, SERAC1,
SULT1A1, SKIDA1, ZNF891, RAB12, FKBP9P1, HMGN1P14, OR8B5P, METTL16, RBFOX3, RSRC1, DNAJB5P1, PGBD4, HNRNPA1P54, SLC16A10, SPATA4, SP110, MAPKBP1, ZBTB25, RAD52, ICA1L, RPLP0P2, EFR3B, MOBP, IL1RAPL1, PPARA,
MEIOC, SLC25A16, KHDRBS2, DNASE1, FAR2P1, CACNA1D, RP11-451G4.2, PTAFR, PDZD7, SLITRK4, H2BC26, ANKRD13D, RPL32P3, KCNMB1, NPFFR1, SRGAP2B, ELAVL3, BCL10, ADPRHL1, CD226, UBTFL11, KXD1, SLITRK2, TNFRSF25, EMP2,
NPAS3, ANO5, RPS6KA6, PIGX, PCDH17, RP11-44M6.3, FBXL17, ZNF70, NOVA2, SPATA17, ERBB3, ZNF200, ARID3A, ANKS4B, ICA1, ZNF397, U2AF1L4, KCNJ15, ZNF284, DOCK8, SAMD3, TMEM41A, GAN, LRRC37A, LLNLF-187D8.1,
CCR4, RBM20, FAM76A, VRK3, MON1B, SHISA9, BTBD7P1, GNPTAB, SCRG1, RPSAP48, RSKR, AP1S3, RP5-994D16.11, NUGGC, GPR83, SHOX, CTC-479C5.12, CCNC, KCNJ3, DCP1A, ELAPOR1, MOGAT3, ZNF652, PTGIR, MAS1,
ZNF280B, IRF4, AICDA, SLC5A5, STRIP2, RRN3P3, TIMM50, RREB1, PCBD2, AC000367.1, PPP1R9A, FOXP2, ZC2HC1C, PLD5, TFAP4, TMPRSS11B, PER2, LTB4R, TRIM41, GSTO2, FANCD2, RP11-38O23.4, MIA2, UBTFL9, SHROOM1,
CNKSR2, DAAM1, KLHL30, BTN3A2, PDE11A, HNRNPA1P40, ETV3, GFOD1, STAR, FAM184B, SAMD12, EFCAB11, VAMP2, PPM1N, NKAP, RBM22P2, PAK5, GPATCH2, ADNP, NOG, TEDDM1, AGBL2, SLITRK5, NOL4, SENP2,
EEF1A1P31, BCDIN3D, SLC13A1, DCAKD, MIX23, ZNG1E, FMR1, TTC39C, TNFSF13B, SPMIP5, CRX, NDRG2, FCGR2A, KLRK1, ZNF286B, MIGA1, ARHGEF26, DSTNP1, GPR157, SIAE, ST8SIA4, ACSF3, GABBR2, CAMK2B, ZBTB20

Transcription factor: SIX3 (SIX homeobox 3)
